Disease: Human Influenza
Species: Homo sapiens
Database: Rat Genome Database disease ontology annotations
Description: An acute viral infection in humans involving the respiratory tract. It is marked by inflammation of the NASAL MUCOSA; the PHARYNX; and conjunctiva, and by headache and severe, often generalized, myalgia.
Identifier: DOID:9001488
Synonyms: Human Flu; Influenza in Human; Influenza in Humans
Parent terms: is a influenza; is a Respiratory Tract Infections
Child terms with annotated genes: influenza A (22)
Evidence codes: EXP inferred from experiment; IAGP association of genotype and phenotype; IDA direct assay; IEP expression pattern; IMP mutant phenotype; ISO sequence orthology

Genes annotated directly (104):
- CASP1 (caspase 1): ISO PMID:19362023
- NOS1 (nitric oxide synthase 1): ISO PMID:9552178
- IL15 (interleukin 15): IMP PMID:19234203; ISO PMID:20212069; ISO PMID:21098221
- CD209 (CD209 molecule): susceptibility, IEP PMID:21191006
- SERPING1 (serpin family G member 1): EXP from CTD PMID:23326326
- TLR3 (toll like receptor 3): ISO PMID:16789835; ISO PMID:18654661
- CCR5 (C-C motif chemokine receptor 5): ISO PMID:18617426; ISO PMID:19039768 | severity, IAGP PMID:20875295
- IFI35 (interferon induced protein 35): EXP from CTD PMID:23326326
- IRF7 (interferon regulatory factor 7): EXP from CTD PMID:23326326
- EGR1 (early growth response 1): ISO PMID:21289196
- IL1A (interleukin 1 alpha): ISO PMID:11535264
- UGCG (UDP-glucose ceramide glucosyltransferase): EXP from CTD PMID:33639165
- XIST (X inactive specific transcript): EXP from CTD PMID:23326326
- TNFRSF1A (TNF receptor superfamily member 1A): IEP PMID:19497758; ISO PMID:17182684
- CXCL1 (C-X-C motif chemokine ligand 1): ISO PMID:17348295; ISO PMID:20656925
- PARP12 (poly(ADP-ribose) polymerase family member 12): EXP from CTD PMID:23326326
- CCL11 (C-C motif chemokine ligand 11): ISO PMID:12707338; ISO PMID:20656925
- SAMD9 (sterile alpha motif domain containing 9): EXP from CTD PMID:23326326
- OAS3 (2'-5'-oligoadenylate synthetase 3): EXP from CTD PMID:23326326
- NOS2 (nitric oxide synthase 2): ISO PMID:17030871; ISO PMID:17674769; ISO PMID:18080188
- CXCL10 (C-X-C motif chemokine ligand 10): EXP from CTD PMID:23326326
- IFI44 (interferon induced protein 44): EXP from CTD PMID:23326326
- CD14 (CD14 molecule): ISO PMID:17825924
- SIGLEC1 (sialic acid binding Ig like lectin 1): EXP from CTD PMID:23326326
- IL17RA (interleukin 17 receptor A): ISO PMID:19783685
- HLA-G (major histocompatibility complex, class I, G): IEP PMID:21087648
- IFIT3 (interferon induced protein with tetratricopeptide repeats 3): EXP from CTD PMID:23326326
- IL12B (interleukin 12B): ISO PMID:16389596
- IFI6 (interferon alpha inducible protein 6): EXP from CTD PMID:23326326
- IL17A (interleukin 17A): ISO PMID:19265125; ISO PMID:19783685
- IL1RN (interleukin 1 receptor antagonist): IDA PMID:9439800 | disease progression, IEP PMID:20840779
- IFIT5 (interferon induced protein with tetratricopeptide repeats 5): EXP from CTD PMID:23326326
- STAT1 (signal transducer and activator of transcription 1): EXP from CTD PMID:23326326
- GBP1 (guanylate binding protein 1): EXP from CTD PMID:23326326
- IFI44L (interferon induced protein 44 like): EXP from CTD PMID:23326326
- EIF2AK2 (eukaryotic translation initiation factor 2 alpha kinase 2): EXP from CTD PMID:23326326
- IL6 (interleukin 6): ISO PMID:20731583
- CD86 (CD86 molecule): ISO PMID:19933871
- APOL6 (apolipoprotein L6): EXP from CTD PMID:23326326
- MX1 (MX dynamin like GTPase 1): EXP from CTD PMID:23326326
- TRIM22 (tripartite motif containing 22): EXP from CTD PMID:23326326
- IFIH1 (interferon induced with helicase C domain 1): EXP from CTD PMID:23326326
- RTP4 (receptor transporter protein 4): EXP from CTD PMID:23326326
- LYST (lysosomal trafficking regulator): EXP from CTD PMID:26597256
- LAMP3 (lysosome associated membrane protein 3): EXP from CTD PMID:23326326
- FOXP2 (forkhead box P2): ISO PMID:18248790
- C3 (complement C3): ISO PMID:21408070
- CAT (catalase): IDA PMID:19959187; ISO PMID:16804020; ISO PMID:20653246
- IL2 (interleukin 2): IEP PMID:21603856
- RIGI (RNA sensor RIG-I): EXP from CTD PMID:23326326
- CXCL2 (C-X-C motif chemokine ligand 2): ISO PMID:20967263; ISO PMID:21251691
- IL15RA (interleukin 15 receptor subunit alpha): ISO PMID:21098221
- ATF3 (activating transcription factor 3): EXP from CTD PMID:23326326
- HLA-DRB1 (major histocompatibility complex, class II, DR beta 1): IMP PMID:19386707
- CD40 (CD40 molecule): ISO PMID:19922665
- CD80 (CD80 molecule): ISO PMID:10604996; ISO PMID:19922665
- IL1B (interleukin 1 beta): ISO PMID:20438620
- XAF1 (XIAP associated factor 1): EXP from CTD PMID:23326326
- TDRD7 (tudor domain containing 7): EXP from CTD PMID:23326326
- ISG15 (ISG15 ubiquitin like modifier): EXP from CTD PMID:23326326
- CCL28 (C-C motif chemokine ligand 28): resistance, ISO PMID:19847203
- IFI27 (interferon alpha inducible protein 27): EXP from CTD PMID:23326326
- IL22 (interleukin 22): ISO PMID:20504940; ISO PMID:21178015
- CD28 (CD28 molecule): ISO PMID:21389258
- OAS2 (2'-5'-oligoadenylate synthetase 2): EXP from CTD PMID:23326326
- MMP9 (matrix metallopeptidase 9): ISO PMID:20299740
- CCL2 (C-C motif chemokine ligand 2): EXP from CTD PMID:23326326; ISO PMID:20967263
- HERC5 (HECT and RLD domain containing E3 ubiquitin protein ligase 5): EXP from CTD PMID:23326326
- IL13 (interleukin 13): IEP PMID:20003352
- IL18 (interleukin 18): ISO PMID:15606801
- UBE2L6 (ubiquitin conjugating enzyme E2 L6): EXP from CTD PMID:23326326
- TMPRSS2 (transmembrane serine protease 2): EXP from CTD PMID:20237084
- HERC6 (HECT and RLD domain containing E3 ubiquitin protein ligase family member 6): EXP from CTD PMID:23326326
- IFITM3 (interferon induced transmembrane protein 3): EXP from CTD PMID:23326326; IAGP from ClinVar; IAGP from ClinVar PMID:25741868 | susceptibility, IAGP from OMIM
- PLSCR1 (phospholipid scramblase 1): EXP from CTD PMID:23326326
- CSF2 (colony stimulating factor 2): IDA PMID:20427198; ISO PMID:21474645
- SCO2 (synthesis of cytochrome C oxidase 2): EXP from CTD PMID:23326326
- OASL (2'-5'-oligoadenylate synthetase like): EXP from CTD PMID:23326326
- ZCCHC2 (zinc finger CCHC-type containing 2): EXP from CTD PMID:23326326
- IL4 (interleukin 4): ISO PMID:21092162
- CRP (C-reactive protein): IEP PMID:21509252
- CCL8 (C-C motif chemokine ligand 8): EXP from CTD PMID:23326326
- IFIT2 (interferon induced protein with tetratricopeptide repeats 2): EXP from CTD PMID:23326326
- TNF (tumor necrosis factor): IEP PMID:21062445
- IL10 (interleukin 10): susceptibility, ISO PMID:20200252
- TREX1 (three prime repair exonuclease 1): EXP from CTD PMID:23326326
- TMPRSS11D (transmembrane serine protease 11D): EXP from CTD PMID:20237084
- PRF1 (perforin 1): EXP from CTD PMID:26597256
- LY6E (lymphocyte antigen 6 family member E): EXP from CTD PMID:23326326
- MX2 (MX dynamin like GTPase 2): EXP from CTD PMID:23326326
- TNFAIP6 (TNF alpha induced protein 6): EXP from CTD PMID:23326326
- SLC22A8 (solute carrier family 22 member 8): EXP from CTD PMID:23129053
- IFIT1 (interferon induced protein with tetratricopeptide repeats 1): EXP from CTD PMID:23326326
- TLR2 (toll like receptor 2): IEP PMID:18657324
- SFTPD (surfactant protein D): ISO PMID:16787926
- RSAD2 (radical S-adenosyl methionine domain containing 2): EXP from CTD PMID:23326326
- TOR1B (torsin family 1 member B): EXP from CTD PMID:23326326
- TNFSF10 (TNF superfamily member 10): EXP from CTD PMID:23326326
- TMPRSS4 (transmembrane serine protease 4): EXP from CTD PMID:26889029
- PTGS2 (prostaglandin-endoperoxide synthase 2): ISO PMID:16272346
- DDX60 (DExD/H-box helicase 60): EXP from CTD PMID:23326326
- ABO (ABO, alpha 1-3-N-acetylgalactosaminyltransferase and alpha 1-3-galactosyltransferase): IAGP PMID:6189297 | susceptibility, IAGP PMID:4375858
- OAS1 (2'-5'-oligoadenylate synthetase 1): EXP from CTD PMID:23326326
- CCL5 (C-C motif chemokine ligand 5): ISO PMID:20656925 | susceptibility, ISO PMID:16208318

Further genes annotated to more specific terms (19):
- ATM (ATM serine/threonine kinase)
- BTK (Bruton tyrosine kinase)
- DUOX1 (dual oxidase 1)
- DUOX2 (dual oxidase 2)
- FAM157A (family with sequence similarity 157 member A)
- IL21 (interleukin 21)
- IL27 (interleukin 27)
- IL32 (interleukin 32)
- KIR3DS1 (killer cell immunoglobulin like receptor, three Ig domains and short cytoplasmic tail 1)
- MAP3K8 (mitogen-activated protein kinase kinase kinase 8)
- MAPK8 (mitogen-activated protein kinase 8)
- MARCO (macrophage receptor with collagenous structure)
- MAVS (mitochondrial antiviral signaling protein)
- MIR146A (microRNA 146a)
- PLAC8 (placenta associated 8)
- PPIA (peptidylprolyl isomerase A)
- RIPK3 (receptor interacting serine/threonine kinase 3)
- SAA1 (serum amyloid A1)
- STAT2 (signal transducer and activator of transcription 2)
